PSMA3 (Homo sapiens): relations recorded in curated interaction databases

PSMA3 interacts with AAR2 (BioGRID) [PMID 28515276]; ABI1 (BioGRID) [PMID 35831314]; ACACA (BioGRID) [PMID 35831314]; ACTB (BioGRID) [PMID 22079093, 30009671]; ACTG1 (BioGRID) [PMID 30009671]; ACTN2 (BioGRID) [PMID 22079093]; ACTN4 (BioGRID) [PMID 22079093]; ADGRL1 (BioGRID) [PMID 25416956]; ADRM1 (BioGRID/HPRD) [PMID 16990800, 26344197, 27114451, 35831314]; AGR2 (BioGRID) [PMID 30575818]; AHSG (BioGRID) [PMID 22079093]; AKIRIN2 (BioGRID) [PMID 34711951]; ALB (BioGRID) [PMID 22079093]; ALDOA (BioGRID) [PMID 22079093]; AMBRA1 (BioGRID) [PMID 25499913]; AMFR (IntAct/BioGRID) [PMID 22119785]; ANP32A (BioGRID) [PMID 35831314]; ANP32B (BioGRID) [PMID 35831314]; AP3M1 (BioGRID) [PMID 22863883]; APLN (BioGRID) [PMID 25416956]; ARMC5 (BioGRID) [PMID 35687106]; ASAH1 (BioGRID) [PMID 22079093]; ASPM (BioGRID) [PMID 35271311]; ATG16L1 (BioGRID) [PMID 30196744]; ATG5 (IntAct) [PMID 17353931].
PSMA3 interacts with ATN1 (IntAct/BioGRID/HPRD) [PMID 16713569]; ATP5F1A (BioGRID) [PMID 30009671]; ATP5F1B (BioGRID) [PMID 22079093, 30009671]; ATP6V0C (IntAct/BioGRID) [PMID 25416956]; AURKB (BioGRID/HPRD) [PMID 14674694, 21988832]; BAG1 (BioGRID) [PMID 10671488]; BAG3 (BioGRID) [PMID 23824909]; BAP1 (BioGRID) [PMID 35446349]; BIRC3 (BioGRID) [PMID 30948266]; BRD4 (BioGRID) [PMID 32416067]; BTN2A2 (IntAct/BioGRID) [PMID 25416956]; BTRC (IntAct/BioGRID) [PMID 21988832]; BUB1B (IntAct/BioGRID) [PMID 25852190]; C1orf105 (IntAct/BioGRID) [PMID 25416956]; CALR (BioGRID) [PMID 22079093]; CAPN3 (BioGRID) [PMID 30009671]; CBR1 (BioGRID) [PMID 30009671]; CCDC27 (BioGRID) [PMID 30009671]; CCDC6 (BioGRID) [PMID 35831314]; CCDC69 (BioGRID) [PMID 25416956]; CCL28 (IntAct/BioGRID) [PMID 25416956]; CCND2 (BioGRID) [PMID 27371349]; CCNF (BioGRID) [PMID 33729478]; CCNO (HPRD) [PMID 15231747]; CCT2 (BioGRID) [PMID 22079093, 30009671].
PSMA3 interacts with CCT3 (BioGRID) [PMID 22079093, 30009671]; CCT4 (BioGRID) [PMID 22079093]; CCT5 (BioGRID) [PMID 30009671]; CCT6A (BioGRID) [PMID 22079093]; CCT7 (BioGRID) [PMID 30009671]; CCT8 (BioGRID) [PMID 22079093]; CD274 (BioGRID) [PMID 32941674]; CDK6 (BioGRID) [PMID 25416956]; CDKN1A (BioGRID/HPRD) [PMID 11350925, 20086099, 20308078, 36291102]; CFH (BioGRID) [PMID 34943047]; CFTR (IntAct/BioGRID) [PMID 16390870, 26618866]; CIP2A (BioGRID) [PMID 25833693]; CKB (BioGRID) [PMID 22079093]; CLEC16A (BioGRID) [PMID 36538041]; CLIC4 (BioGRID) [PMID 26344197]; CPSF2 (BioGRID) [PMID 22079093]; CRB3 (IntAct/BioGRID) [PMID 25416956]; CREM (BioGRID) [PMID 35227662]; CRYAB (BioGRID/HPRD) [PMID 11341940]; CSNK2A1 (IntAct/BioGRID/HPRD) [PMID 8619999, 22113938]; CST2 (IntAct/BioGRID) [PMID 25416956]; CTBP1-DT (BioGRID) [PMID 25416956]; CTPS1 (BioGRID) [PMID 22079093]; CUL1 (IntAct/BioGRID) [PMID 21145461]; CYBA (BioGRID) [PMID 25416956].
PSMA3 interacts with CYFIP2 (BioGRID) [PMID 35831314]; CYLD (BioGRID) [PMID 27591049]; DCLK3 (BioGRID) [PMID 30009671]; DCLRE1B (HPRD) [PMID 16990800]; DCTN2 (BioGRID) [PMID 35831314]; DDI1 (BioGRID) [PMID 27114451]; DDI2 (BioGRID) [PMID 27114451]; DDX1 (BioGRID) [PMID 22079093]; DDX24 (BioGRID) [PMID 35864588]; DDX5 (BioGRID) [PMID 22079093]; DGLUCY (IntAct/BioGRID) [PMID 25416956]; DHRS9 (HPRD) [PMID 16990800]; DHX38 (BioGRID) [PMID 35831314]; DLAT (BioGRID) [PMID 22079093]; DMC1 (IntAct/BioGRID) [PMID 25416956, 25910212, 31515488]; DMRT3 (IntAct/BioGRID) [PMID 25416956]; DNAJA1 (BioGRID) [PMID 22079093, 30009671]; DONSON (BioGRID) [PMID 22079093]; DUSP4 (BioGRID) [PMID 28675297]; DVL1 (IntAct/BioGRID) [PMID 21988832]; EEF1A1 (BioGRID) [PMID 22079093]; EEF1A2 (BioGRID) [PMID 30009671]; EEF1B2 (BioGRID) [PMID 30009671]; EEF1G (BioGRID) [PMID 30009671]; EEF2 (BioGRID) [PMID 22079093].
PSMA3 interacts with EFTUD2 (BioGRID) [PMID 22079093]; EGFR (BioGRID) [PMID 28065597]; EGR1 (BioGRID/HPRD) [PMID 12379479]; EIF1B (IntAct) [PMID 17353931]; ELAVL1 (BioGRID) [PMID 30009671]; ELOC (HPRD) [PMID 16990800]; ELP6 (BioGRID) [PMID 26344197]; ENO1 (BioGRID) [PMID 22079093]; ESR2 (BioGRID) [PMID 29509190]; EXOSC4 (BioGRID) [PMID 26344197]; EXOSC5 (BioGRID) [PMID 26344197]; EXOSC6 (BioGRID) [PMID 26344197]; FAM171A2 (BioGRID) [PMID 25416956]; FAM218A (IntAct/BioGRID) [PMID 25416956]; FAM83A (IntAct/BioGRID) [PMID 32296183]; FBXL18 (IntAct/BioGRID) [PMID 25416956]; FBXO6 (BioGRID) [PMID 22268729]; FBXO7 (IntAct/BioGRID) [PMID 25416956, 25910212, 27503909]; FBXW7 (BioGRID) [PMID 29346117]; FKBP8 (BioGRID) [PMID 17573772]; FOS (BioGRID) [PMID 36291102]; FRAT1 (BioGRID) [PMID 21988832]; FSCN1 (BioGRID) [PMID 31298480]; FTSJ1 (IntAct) [PMID 17353931]; FZR1 (BioGRID) [PMID 33306668].
PSMA3 interacts with GANAB (BioGRID) [PMID 22079093]; GAPDH (BioGRID) [PMID 22079093]; GARS1 (BioGRID) [PMID 22079093]; GATA2 (IntAct/BioGRID) [PMID 25416956, 31515488]; GATA3 (IntAct/BioGRID) [PMID 25416956]; GFI1B (IntAct/BioGRID/HPRD) [PMID 16713569]; GH1 (IntAct) [PMID 17353931]; GLI2 (IntAct/BioGRID) [PMID 35140242]; GOLGA4 (BioGRID) [PMID 35831314]; GORASP2 (IntAct/BioGRID) [PMID 25416956]; GTF2B (BioGRID) [PMID 22079093]; H2BC13 (BioGRID) [PMID 30009671]; HADHB (BioGRID) [PMID 22079093]; HBA1 (BioGRID) [PMID 30009671]; HBA2 (BioGRID) [PMID 30009671]; HDAC2 (BioGRID) [PMID 22079093]; HEXIM1 (BioGRID) [PMID 29845934]; HHEX (BioGRID/HPRD) [PMID 12826010]; HNF4A (BIND) [PMID 14988562]; HNRNPA1 (BioGRID) [PMID 22079093, 30009671]; HNRNPA2B1 (BioGRID) [PMID 22079093, 30009671]; HNRNPA3 (BioGRID) [PMID 30009671]; HNRNPC (BioGRID) [PMID 22079093, 30009671]; HNRNPF (BioGRID) [PMID 22079093]; HNRNPH2 (BioGRID) [PMID 30009671].
PSMA3 interacts with HNRNPH3 (BioGRID) [PMID 30009671]; HNRNPK (BioGRID) [PMID 30009671]; HNRNPL (BioGRID) [PMID 30009671]; HNRNPLL (BioGRID) [PMID 22079093]; HOXA3 (BioGRID) [PMID 30009671]; HSP90AA1 (BioGRID) [PMID 22079093]; HSP90AB1 (BioGRID) [PMID 22079093, 30009671]; HSP90B1 (BioGRID) [PMID 22079093, 35831314]; HSPA1A (BioGRID) [PMID 30009671]; HSPA1B (BioGRID) [PMID 30009671]; HSPA1L (BioGRID) [PMID 22079093]; HSPA2 (BioGRID) [PMID 22079093]; HSPA5 (BioGRID) [PMID 22079093, 30009671]; HSPA7 (BioGRID) [PMID 30009671]; HSPA8 (BioGRID) [PMID 22079093, 30009671, 32687490]; HSPA9 (BioGRID) [PMID 22079093, 30009671]; HSPB1 (IntAct/BioGRID) [PMID 25277244]; HSPD1 (BioGRID) [PMID 22079093, 30009671]; HUWE1 (BioGRID) [PMID 25147182]; HYOU1 (BioGRID) [PMID 30009671]; IKBKG (IntAct/BioGRID) [PMID 20098747]; IQCB1 (IntAct/BioGRID) [PMID 21565611]; IQCE (IntAct/BioGRID) [PMID 24722188, 25416956]; IREB2 (BioGRID) [PMID 22079093]; ISG15 (BioGRID) [PMID 34599178].
PSMA3 interacts with ITGA4 (BioGRID) [PMID 22623428]; KARS1 (BioGRID) [PMID 22079093]; KHSRP (BioGRID) [PMID 22079093]; KIF1A (IntAct/BioGRID) [PMID 24722188]; KIRREL2 (IntAct/BioGRID) [PMID 25416956]; KIRREL3-AS3 (IntAct/BioGRID) [PMID 25416956]; KLF8 (IntAct/BioGRID) [PMID 35140242]; KRAS (BioGRID) [PMID 25416956]; KRTAP19-5 (IntAct/BioGRID) [PMID 25416956]; KRTAP26-1 (IntAct/BioGRID) [PMID 25416956]; KRTAP8-1 (IntAct/BioGRID) [PMID 25416956]; L3MBTL1 (IntAct/BioGRID) [PMID 27705803]; LARP7 (BioGRID) [PMID 29845934]; LASP1 (IntAct/BioGRID) [PMID 25416956]; LBP (BioGRID) [PMID 21988832]; LDHA (BioGRID) [PMID 22079093]; LETM1 (IntAct/BioGRID) [PMID 25416956]; LINC00908 (BioGRID) [PMID 25416956]; LINC02913 (IntAct/BioGRID) [PMID 25416956]; LMBR1L (BioGRID) [PMID 31073040]; LONP1 (BioGRID) [PMID 22079093]; LRRK2 (IntAct/BioGRID) [PMID 31046837]; LSP1 (BioGRID) [PMID 30009671]; MAF (BioGRID) [PMID 32842143]; MAP1B (BioGRID) [PMID 35777956].
PSMA3 interacts with MAPT (IntAct) [PMID 35063084]; MARCKS (BioGRID) [PMID 30942445]; MBL2 (BioGRID) [PMID 33961781]; MCC (IntAct) [PMID 17353931]; MCM3 (BioGRID) [PMID 22079093]; MCM5 (BioGRID) [PMID 26344197]; MCM6 (BioGRID) [PMID 22079093]; MDH2 (BioGRID) [PMID 22079093]; MDM2 (IntAct/BioGRID) [PMID 20308078, 22659184]; MEPCE (BioGRID) [PMID 29845934]; METTL14 (BioGRID) [PMID 36597993]; MFN2 (BioGRID) [PMID 32877691]; MIA2 (IntAct/BioGRID) [PMID 25416956]; MOB3C (BioGRID) [PMID 37536630]; MSH6 (HPRD) [PMID 16990800]; MTHFD1 (BioGRID) [PMID 22079093]; MYC (IntAct/BioGRID) [PMID 17314511, 21150319, 29467282]; MYH9 (BioGRID) [PMID 30009671]; NAP1L1 (HPRD) [PMID 16990800]; NCL (BioGRID) [PMID 22079093]; NCOA3 (BioGRID) [PMID 18313384]; NDUFV1 (IntAct) [PMID 32814053]; NEDD8 (BioGRID) [PMID 16503656]; NELFE (BioGRID) [PMID 26344197]; NEU4 (BioGRID) [PMID 25416956].
PSMA3 interacts with NFX1 (BioGRID) [PMID 31059266]; NHLRC2 (BioGRID) [PMID 31594818]; NONO (BioGRID) [PMID 22079093]; NOS2 (BioGRID) [PMID 23438482]; NPBWR2 (IntAct/BioGRID) [PMID 25416956]; NPM1 (BioGRID) [PMID 30009671]; NPPB (IntAct/BioGRID) [PMID 25416956]; NTRK1 (BioGRID) [PMID 25921289]; NUMBL (IntAct/BioGRID) [PMID 21988832]; NUP35 (BioGRID) [PMID 32344865]; OLIG2 (IntAct) [PMID 35914814]; OSR2 (IntAct/BioGRID) [PMID 25416956]; P4HA1 (BioGRID) [PMID 35831314]; P4HB (BioGRID) [PMID 22079093]; PAAF1 (BioGRID) [PMID 35831314]; PAF1 (BioGRID) [PMID 22079093]; PATL1 (IntAct/BioGRID) [PMID 25416956]; PCBP1 (BioGRID) [PMID 30009671]; PCBP2 (BioGRID) [PMID 22079093]; PCOTH (IntAct/BioGRID) [PMID 25416956]; PDIA6 (BioGRID) [PMID 30009671]; PELO (HPRD) [PMID 16990800]; PGAM1 (BioGRID) [PMID 22079093]; PGK1 (BioGRID) [PMID 22079093]; PHB1 (BioGRID) [PMID 30009671].
PSMA3 interacts with PHB2 (BioGRID) [PMID 30009671]; PKM (BioGRID) [PMID 22079093]; PLEKHA4 (BioGRID) [PMID 31091453]; PLK1 (BioGRID/HPRD) [PMID 11205743]; PML (IntAct/BioGRID) [PMID 21988832]; POMP (IntAct/BioGRID/HPRD) [PMID 17948026]; PPM1F (BioGRID) [PMID 22079093]; PRELID3A (BioGRID) [PMID 25416956]; PRKN (BioGRID) [PMID 23503661, 35256949]; PRNP (IntAct/BioGRID/HPRD) [PMID 16713569]; PRPF19 (BioGRID) [PMID 22079093]; PRR13 (IntAct/BioGRID) [PMID 25416956]; PRR3 (IntAct/BioGRID) [PMID 25416956]; PRRC2A (BIND/IntAct/BioGRID/HPRD) [PMID 14667819]; PSMA1 (IntAct/DIP/BioGRID/HPRD) [PMID 7811265, 9311996, 9451443, 12376572, 15225636, 15887188 and 18 more]; PSMA2 (IntAct/DIP/BioGRID/HPRD) [PMID 7811265, 9311996, 12376572, 14733938, 15225636, 15887188 and 13 more]; PSMA4 (IntAct/DIP/BioGRID) [PMID 9311996, 14733938, 15225636, 22863883, 22939629, 25599644 and 6 more]; PSMA5 (IntAct/DIP/BioGRID/HPRD) [PMID 7811265, 9311996, 12376572, 15225636, 15887188, 16990800 and 11 more]; PSMA6 (IntAct/DIP/BioGRID/HPRD) [PMID 7811265, 9311996, 9451443, 15225636, 15887188, 16169070 and 15 more]; PSMA7 (IntAct/DIP/BioGRID/HPRD) [PMID 7811265, 9311996, 12376572, 15225636, 15887188, 16990800 and 12 more]; PSMA8 (BioGRID) [PMID 22939629, 26344197]; PSMB1 (IntAct/DIP/BioGRID/HPRD) [PMID 7811265, 12376572, 15887188, 16990800, 22863883, 22939629 and 9 more]; PSMB10 (BioGRID/HPRD) [PMID 15887188, 17948026, 35831314]; PSMB2 (IntAct/DIP/BioGRID/HPRD) [PMID 7811265, 12376572, 15887188, 17948026, 22863883, 22939629 and 8 more]; PSMB3 (IntAct/DIP/BioGRID/HPRD) [PMID 7811265, 12376572, 15887188, 17948026, 22863883, 22939629 and 8 more].
PSMA3 interacts with PSMB4 (IntAct/DIP/BioGRID/HPRD) [PMID 7811265, 12376572, 15887188, 17948026, 22863883, 22939629 and 10 more]; PSMB5 (IntAct/DIP/BioGRID/HPRD) [PMID 7811265, 12376572, 14733938, 17948026, 22863883, 22939629 and 6 more]; PSMB6 (IntAct/DIP/BioGRID/HPRD) [PMID 7811265, 12376572, 15887188, 17948026, 22863883, 22939629 and 6 more]; PSMB7 (IntAct/DIP/BioGRID/HPRD) [PMID 7811265, 12376572, 15887188, 16990800, 22863883, 22939629 and 9 more]; PSMB8 (BioGRID/HPRD) [PMID 7811265, 15887188, 22863883, 22939629, 26344197, 33961781 and 1 more]; PSMB9 (IntAct/BioGRID/HPRD) [PMID 7811265, 11139393, 15887188, 26186194, 28514442, 30833792 and 1 more]; PSMC1 (IntAct/BioGRID/HPRD) [PMID 15837734, 16990800, 22939629, 26344197, 27342858, 29636472 and 2 more]; PSMC2 (IntAct/BioGRID/HPRD) [PMID 16990800, 22939629, 26344197, 27342858, 29636472, 30479383 and 1 more]; PSMC3 (IntAct/BioGRID/HPRD) [PMID 11139393, 16990800, 22079093, 22939629, 26344197, 27342858 and 4 more]; PSMC4 (IntAct/BioGRID/HPRD) [PMID 16990800, 22079093, 22939629, 26344197, 27342858, 29636472 and 3 more]; PSMC5 (IntAct/BioGRID/HPRD) [PMID 16990800, 22939629, 26344197, 27342858, 29636472, 30479383 and 1 more]; PSMC6 (IntAct/BioGRID/HPRD) [PMID 16990800, 22939629, 26344197, 27342858, 29636472, 30479383 and 1 more]; PSMD1 (IntAct/BioGRID) [PMID 22079093, 22939629, 26344197, 29636472, 30479383, 35271311 and 1 more]; PSMD10 (BioGRID) [PMID 35831314]; PSMD11 (IntAct/BioGRID/HPRD) [PMID 16990800, 22939629, 26344197, 29636472, 30479383, 35831314]; PSMD12 (IntAct/BioGRID/HPRD) [PMID 16990800, 26344197, 29636472, 30479383, 35831314]; PSMD13 (IntAct/BioGRID/HPRD) [PMID 16990800, 17353931, 22939629, 26344197, 29636472, 30479383 and 1 more]; PSMD14 (IntAct/BioGRID) [PMID 17323924, 19412159, 26344197, 27428775, 28821611, 29636472 and 3 more]; PSMD2 (IntAct/BioGRID/HPRD) [PMID 16990800, 22939629, 26344197, 29636472, 30479383, 34831298 and 2 more]; PSMD3 (IntAct/BioGRID) [PMID 22939629, 26344197, 29636472, 30479383, 35271311, 35831314]; PSMD4 (IntAct/BioGRID/HPRD) [PMID 16990800, 26344197, 27114451, 29636472, 30479383, 33239621 and 1 more]; PSMD5 (BioGRID) [PMID 26344197, 35831314]; PSMD6 (IntAct/BioGRID/HPRD) [PMID 16990800, 17353931, 22939629, 26344197, 29636472, 30479383 and 2 more]; PSMD7 (IntAct/BioGRID) [PMID 22939629, 26344197, 29636472, 30479383, 35831314]; PSMD8 (IntAct/BioGRID) [PMID 22939629, 26344197, 29636472, 30479383, 35831314].
PSMA3 interacts with PSMD9 (BioGRID) [PMID 35831314]; PSME1 (BioGRID) [PMID 22939629, 30009671, 35831314]; PSME2 (BioGRID) [PMID 22939629, 30009671, 35831314]; PSME3 (BioGRID) [PMID 26344197, 35831314]; PSME4 (BioGRID) [PMID 26344197, 35271311]; PSMG1 (BioGRID) [PMID 35271311]; PSMG2 (BioGRID) [PMID 26344197, 33961781]; PTBP1 (BioGRID) [PMID 22079093]; PTMA (BioGRID) [PMID 35831314]; PTPN2 (BioGRID) [PMID 28675297]; PTPN23 (IntAct/BioGRID) [PMID 25416956]; PUF60 (BioGRID) [PMID 22079093]; PWWP2B (IntAct/BioGRID) [PMID 25416956]; PWWP3A (BioGRID) [PMID 25416956]; RAB3IL1 (IntAct/BioGRID) [PMID 25416956]; RAD18 (BioGRID) [PMID 27377895]; RAD23A (BioGRID/HPRD) [PMID 16990800, 19013454]; RAD23B (BioGRID/HPRD) [PMID 16990800, 22079093, 27114451]; RAD54L2 (IntAct/BioGRID) [PMID 25416956]; RAF1 (BioGRID) [PMID 36244648]; RAMAC (IntAct/BioGRID) [PMID 25416956]; RARA (BioGRID) [PMID 30009671]; RBBP5 (BioGRID) [PMID 22079093]; RBBP7 (BioGRID) [PMID 35831314]; RBFOX2 (IntAct/BioGRID) [PMID 25416956].
PSMA3 interacts with RBM42 (IntAct/BioGRID) [PMID 25416956, 35271311]; RCL1 (HPRD) [PMID 16990800]; RECQL4 (BioGRID) [PMID 29229926]; RERE (IntAct/BioGRID/HPRD) [PMID 16713569]; RFT1 (BioGRID) [PMID 25416956]; RITA1 (BioGRID) [PMID 35701858]; RNF31 (BioGRID) [PMID 27545878]; RPS27A (BioGRID) [PMID 35271311]; RPSA (BioGRID) [PMID 30009671]; RTP5 (IntAct/BioGRID) [PMID 25416956]; RUSC1-AS1 (IntAct/BioGRID) [PMID 25416956]; RUVBL1 (BioGRID) [PMID 22079093]; SACS (BioGRID) [PMID 19208651]; SART3 (BioGRID) [PMID 22863883]; SEM1 (IntAct) [PMID 30479383]; SERF2 (BioGRID/HPRD) [PMID 16990800, 25416956]; SERPINA3 (BioGRID) [PMID 22079093]; SERPINB3 (BioGRID) [PMID 22079093]; SERPINE1 (BioGRID) [PMID 21135093]; SF1 (IntAct/BioGRID) [PMID 25416956, 30009671]; SF3A3 (BioGRID) [PMID 22079093]; SFPQ (BioGRID) [PMID 30009671]; SH3GLB2 (BioGRID) [PMID 30009671]; SH3KBP1 (IntAct/BioGRID) [PMID 25416956]; SHARPIN (BioGRID) [PMID 28775156].
PSMA3 interacts with SHLD3 (IntAct) [PMID 29656893]; SKP1 (IntAct/BioGRID) [PMID 27705803]; SLAIN1 (IntAct/BioGRID) [PMID 25416956]; SLC16A11 (IntAct) [PMID 28666119]; SLC22A23 (BioGRID) [PMID 25416956]; SLX1A (IntAct/BioGRID) [PMID 19596235]; SLX1B (IntAct/BioGRID) [PMID 19596235]; SMARCC2 (BioGRID) [PMID 35831314]; SNAI2 (BioGRID) [PMID 23851495]; SNRPB (IntAct/BioGRID/HPRD) [PMID 16169070, 25416956]; SNRPC (IntAct/BioGRID) [PMID 25416956]; SNRPF (IntAct/BioGRID/HPRD) [PMID 16169070]; SPATA8 (IntAct/BioGRID) [PMID 25416956]; SPHK1 (IntAct) [PMID 25216046]; SRPK2 (IntAct/BioGRID) [PMID 23602568]; SRRT (BioGRID) [PMID 22079093]; STIP1 (BioGRID) [PMID 22079093, 30009671]; STOML2 (BioGRID) [PMID 30009671]; STUB1 (BioGRID/HPRD) [PMID 11146632, 11146634, 16207813, 29511337]; STX11 (IntAct/BioGRID/HPRD) [PMID 16169070]; STX1A (IntAct/BioGRID) [PMID 24722188]; STX4 (IntAct/BioGRID) [PMID 25416956]; STX6 (IntAct/BioGRID) [PMID 25416956]; SYVN1 (IntAct/BioGRID) [PMID 22119785]; TAF1 (BIND) [PMID 12808131].
PSMA3 interacts with TARDBP (BioGRID) [PMID 22079093]; TBC1D16 (BioGRID) [PMID 25416956]; TBL1XR1 (BioGRID) [PMID 22079093]; TBX6 (BioGRID) [PMID 24722188]; TCF7L2 (BioGRID) [PMID 21988832]; TEK (IntAct/BioGRID) [PMID 35384245]; TENT5C (BioGRID) [PMID 32963011]; TF (BioGRID) [PMID 22079093]; TFE3 (IntAct) [PMID 17353931]; TGFBR2 (BioGRID) [PMID 28443643]; TINCR (BioGRID) [PMID 25416956]; TIPARP (BioGRID) [PMID 35439318]; TLX2 (IntAct/BioGRID) [PMID 35140242]; TNFRSF14 (IntAct) [PMID 17353931]; TP53 (BioGRID) [PMID 36291102]; TPI1 (BioGRID) [PMID 22079093]; TRAF6 (IntAct) [PMID 17353931]; TRIB3 (BioGRID) [PMID 18276110]; TRIM25 (BioGRID) [PMID 29117863]; TRIM67 (BioGRID) [PMID 36215168]; TUBA1B (BioGRID) [PMID 22079093]; TUBA1C (BioGRID) [PMID 30009671]; TUBB2A (BioGRID) [PMID 22079093]; TUBB4B (BioGRID) [PMID 30009671]; TUSC1 (BioGRID) [PMID 30009671].
PSMA3 interacts with TYMP (BioGRID) [PMID 30009671]; UBA2 (BioGRID) [PMID 26344197]; UBB (IntAct) [PMID 30479383]; UBC (BioGRID) [PMID 16196087]; UBE2M (BioGRID) [PMID 28581483]; UBE2O (BioGRID) [PMID 36273042]; UBE3A (BioGRID) [PMID 22645313, 29426014, 30257870]; UBQLN1 (BioGRID) [PMID 27114451]; UBQLN2 (BioGRID) [PMID 27114451]; UBQLN4 (BioGRID) [PMID 29666234]; UCHL5 (IntAct/BioGRID) [PMID 18922472, 19490896, 26344197, 34761751, 35271311]; UFL1 (BioGRID) [PMID 32807901]; UNKL (BioGRID) [PMID 32460013]; URB1-AS1 (IntAct/BioGRID) [PMID 25416956]; USP14 (BioGRID) [PMID 22079093, 30425250, 31901637]; USP5 (BioGRID) [PMID 22079093]; USP7 (BioGRID) [PMID 19193609]; UTRN (BioGRID) [PMID 35831314]; VCAM1 (IntAct/BioGRID) [PMID 19738201, 22623428]; VCP (BioGRID) [PMID 26344197, 35831314]; VDAC1 (BioGRID) [PMID 30009671]; VIM (BioGRID) [PMID 30009671]; VIRMA (BioGRID) [PMID 29507755]; VPS37C (IntAct/BioGRID) [PMID 25416956]; VTA1 (BioGRID) [PMID 35831314].
PSMA3 interacts with WARS1 (BioGRID) [PMID 22079093]; WDR48 (BioGRID) [PMID 22079093]; WDR5 (BioGRID) [PMID 22079093]; WFS1 (IntAct) [PMID 32814053]; XPOT (BioGRID) [PMID 26344197]; XRCC5 (BioGRID) [PMID 22079093]; XRCC6 (BioGRID) [PMID 22079093]; XRN2 (BIND/IntAct/BioGRID) [PMID 15231747]; YPEL3 (BioGRID) [PMID 25416956]; YWHAQ (BioGRID) [PMID 20086099]; ZFAND1 (BioGRID) [PMID 29804830]; ZNF197 (HPRD) [PMID 7811265, 12376572, 15225636, 15887188, 17948026]; ZNF366 (IntAct/BioGRID) [PMID 25416956, 29892012, 31515488]; ZNF385C (IntAct/BioGRID) [PMID 21516116, 25416956]; ZNF688 (BioGRID) [PMID 26871637]; ZNF785 (BioGRID) [PMID 26871637]; ZPR1 (BioGRID) [PMID 35831314]; ZRANB1 (BioGRID) [PMID 35944360].
PSMA3 is in a complex with ADRM1 (IntAct) [PMID 14681455, 19489727, 29636472]; ANP32A (CORUM) [PMID 29106904]; ANP32B (CORUM) [PMID 29106904]; DNAJB2 (CORUM) [PMID 15936278]; HSPA8 (CORUM) [PMID 15936278]; PSMA1 (IntAct/CORUM) [PMID 7811265, 11676531, 11812135, 14681455, 19489727, 29636472]; PSMA2 (IntAct/CORUM) [PMID 7811265, 11676531, 11812135, 14681455, 19489727, 29636472]; PSMA4 (IntAct/CORUM) [PMID 7811265, 11676531, 11812135, 14681455, 19489727, 29636472]; PSMA5 (IntAct/CORUM) [PMID 7811265, 11676531, 11812135, 14681455, 19489727, 29636472]; PSMA6 (IntAct/CORUM) [PMID 7811265, 11676531, 11812135, 14681455, 19489727, 29636472]; PSMA7 (IntAct/CORUM) [PMID 7811265, 11676531, 11812135, 14681455, 19489727, 29636472]; PSMB1 (IntAct/CORUM) [PMID 7811265, 11676531, 11812135, 14681455, 19489727, 29636472]; PSMB2 (IntAct/CORUM) [PMID 7811265, 11676531, 11812135, 14681455, 19489727, 29636472]; PSMB3 (IntAct/CORUM) [PMID 7811265, 11676531, 11812135, 14681455, 19489727, 29636472]; PSMB4 (IntAct/CORUM) [PMID 7811265, 11676531, 11812135, 14681455, 19489727, 29636472]; PSMB5 (IntAct/CORUM) [PMID 7811265, 11676531, 11812135, 14681455, 19489727, 29636472]; PSMB6 (IntAct/CORUM) [PMID 7811265, 11676531, 11812135, 14681455, 19489727, 29636472]; PSMB7 (IntAct/CORUM) [PMID 7811265, 11676531, 11812135, 14681455, 19489727, 29636472]; PSMC1 (IntAct/CORUM) [PMID 11676531, 11812135, 14681455, 19489727, 29636472]; PSMC2 (IntAct/CORUM) [PMID 11676531, 11812135, 14681455, 19489727, 29636472]; PSMC3 (IntAct/CORUM) [PMID 11676531, 11812135, 14681455, 19489727, 29636472]; PSMC4 (IntAct/CORUM) [PMID 11676531, 11812135, 14681455, 19489727, 29636472]; PSMC5 (IntAct/CORUM) [PMID 11676531, 11812135, 14681455, 19489727, 29636472]; PSMC6 (IntAct/CORUM) [PMID 11676531, 11812135, 14681455, 19489727, 29636472]; PSMD1 (IntAct/CORUM) [PMID 11676531, 14681455, 19489727, 29636472].
PSMA3 is in a complex with PSMD10 (CORUM) [PMID 11676531]; PSMD11 (IntAct/CORUM) [PMID 11676531, 14681455, 19489727, 29636472]; PSMD12 (IntAct/CORUM) [PMID 11676531, 14681455, 19489727, 29636472]; PSMD13 (IntAct/CORUM) [PMID 11676531, 11812135, 14681455, 19489727, 29636472]; PSMD14 (IntAct/CORUM) [PMID 11676531, 14681455, 19489727, 29636472]; PSMD2 (IntAct/CORUM) [PMID 11676531, 14681455, 19489727, 29636472]; PSMD3 (IntAct/CORUM) [PMID 11676531, 14681455, 19489727, 29636472]; PSMD4 (IntAct/CORUM) [PMID 11676531, 11812135, 14681455, 19489727, 29636472]; PSMD5 (CORUM) [PMID 11676531]; PSMD6 (IntAct/CORUM) [PMID 11676531, 14681455, 19489727, 29636472]; PSMD7 (IntAct/CORUM) [PMID 11676531, 14681455, 19489727, 29636472]; PSMD8 (IntAct/CORUM) [PMID 11676531, 14681455, 19489727, 29636472]; PSMD9 (CORUM) [PMID 11676531]; PSME1 (CORUM) [PMID 11676531]; PSME2 (CORUM) [PMID 11676531]; PSME3 (CORUM) [PMID 7811265]; PTMA (CORUM) [PMID 29106904]; SEM1 (IntAct) [PMID 14681455, 19489727, 29636472]; SLC25A5 (CORUM) [PMID 29106904].